Compound: SID-852843
Species: Homo sapiens
Database: Probes & Drugs

Targets (7):
- ALDH1A1 (aldehyde dehydrogenase 1 family member A1): biochemical pActivity 5.75
- HPGD (15-hydroxyprostaglandin dehydrogenase): biochemical pActivity 4.75
- HSD17B10 (hydroxysteroid 17-beta dehydrogenase 10): biochemical pActivity 4.8
- KRAS (KRas proto-oncogene, GTPase): biochemical pActivity 5.93; cellular pActivity 5.82
- LMNA (lamin A/C): biochemical pActivity 5.45
- MAPT (microtubule associated protein tau): biochemical pActivity 5.0
- USP2 (ubiquitin specific peptidase 2): biochemical pActivity 5.9
